GO term: DNA polymerase binding
Species: Caenorhabditis elegans
Database: Gene Ontology annotations
Description: Binding to a DNA polymerase.
Identifier: GO:0070182
Parent terms: is a enzyme binding
Aspect: molecular function
Evidence codes: IBA biological aspect of ancestor; IPI physical interaction

Genes annotated directly (4):
- cdt-1 (CDT1 Geminin-binding domain-containing protein): enables, IBA
- fcd-2 (FANCD2): enables, IBA
- pcn-1 (Proliferating cell nuclear antigen): enables, IPI with polh-1 PMID:19111656
- rtel-1 (Regulator of telomere elongation helicase 1 homolog): enables, IBA
